# herpes simplex

Organism: Drosophila melanogaster
Source: Alliance of Genome Resources disease annotations
Evidence codes: IEA electronic annotation

A viral infectious disease that results in formation of lesions, located in mouth, located in face, located in genitalia, or located in hands, has material basis in Human herpesvirus 1 (Simplexvirus humanalpha1) or 2 (Simplexvirus humanalpha2), which are transmitted by direct contact with an active lesion or body fluid of an infected person.

Associated genes (7):
- Dh31-R (Diuretic hormone 31 Receptor): implicated via orthology, IEA based on Calcr (Rno)
- hec (hector): implicated via orthology, IEA based on Calcr (Rno)
- RpL30 (Ribosomal protein L30): implicated via orthology, IEA based on RPL30 (Hsa)
- Tehao (tehao): marker via orthology, IEA based on Tlr2 (Rno), Tlr4 (Rno)
- Tl (Toll): marker via orthology, IEA based on Tlr2 (Rno), Tlr4 (Rno)
- Toll-9 (Toll-9): marker via orthology, IEA based on Tlr2 (Rno)
- Tollo (tollo): marker via orthology, IEA based on Tlr4 (Rno)

Further genes annotated to more specific terms (1):
- Traf-like (TNF-receptor-associated factor-like)

Identifier: DOID:8566
Synonyms: Herpesvirus hominis disease
Parent terms: is a Viral Skin Diseases; is a Herpesviridae Infections
Child terms with annotated genes: herpes simplex virus keratitis (2); Herpes Simplex Encephalitis (1)
